Organism: Homo sapiens
Source: miEAA, MNDR precursor

microRNAs (12):
hsa-mir-1184-1, hsa-mir-124-2, hsa-mir-124-3, hsa-mir-151a, hsa-mir-1972-1, hsa-mir-203a, hsa-mir-371a, hsa-mir-451a, hsa-mir-486-1, hsa-mir-509-1, hsa-mir-663a, hsa-mir-664a

microRNA set: Arthritis Rheumatoid
